Compound: ICX5609074
Species: Homo sapiens
Database: Probes & Drugs

Targets (4):
- PRKACB (protein kinase cAMP-activated catalytic subunit beta): biochemical pActivity 4.24
- SRC (SRC proto-oncogene, non-receptor tyrosine kinase): biochemical pActivity 5.82
- PRKACA (protein kinase cAMP-activated catalytic subunit alpha): biochemical pActivity 4.24
- PRKACG (protein kinase cAMP-activated catalytic subunit gamma): biochemical pActivity 4.24
